# glycogen storage disease Ib

Organism: Mus musculus
Source: Rat Genome Database disease ontology annotations
Evidence codes: IAGP association of genotype and phenotype; ISO sequence orthology

A glycogen storage disease I that has material basis in homozygous or compound heterozygous mutation in the G6PT1 gene (SLC37A4), which encodes glucose-6-phosphate translocase, on chromosome 11q23.

Genes annotated directly (1):
- Slc37a4 (solute carrier family 37 (glucose-6-phosphate transporter), member 4): IAGP from MouseDO; ISO from CTD; ISO from OMIM; 2 more

Identifier: DOID:0081330
Synonyms: glucose-6-phosphate transport defect; glycogen storage disease type IB; GSD1B; GSD Ib
Parent terms: is a autosomal recessive disease; is a glycogen storage disease I
